microRNA set: Toxicity of botulinum toxin type B (BoNT/B)
Species: Homo sapiens
Database: miEAA, miRPathDB Reactome mature

microRNAs (1):
hsa-miR-34a-5p
